Organism: Homo sapiens
Source: Harmonizome dataset PFOCR Pathway Figure Associations 2024
Set type: pathway
Association: protein-pathway associations extracted from figures in published literature
Measurement: association by literature curation

Genes (7):
CDC42, PLCB1, PLCB2, PLCB3, PLCB4, RHO, SRC

Set: PMC1993906__F16
Adenylyl cyclases are targets of multiple regulatory signaling pathways and respond differently, depending on which group they belong to (Pathway Figure Optical Character Recognition, )
Study: PMC1993906
Link: https://pfocr.wikipathways.org/figures/PMC1993906__F16.html
